Organism: Homo sapiens
Source: Harmonizome dataset DISEASES Text-mining Gene-Disease Association Evidence Scores 2025
Set type: disease
Association: gene-disease associations from automated text-mining of biomedical literature
Measurement: association by text-mining

Genes (442):
CD4, CRP, TPR, ACE, GPT, ALB, CD8A, PRTN3, IFNG, IL6, MOG, APOH, TNF, F2, IL10, CCR5, IL1B, AMPH, F3, MPO, POLA1, LGI1, ENG, PNMA2, IL2,
CXCL8, CNTNAP2, PTPRC, PLA2R1, BIN1, GPT2, CKM, CKMT1B, CKMT2, CKB, CD34, MAGEH1, DPYSL5, ITIH4, C3, AFP, NT5E, CXCL13, IFNA1, IL17A, CD68, CXCL10, IL4, IL1A, RHD,
SERPINC1, THY1, CP, CD19, B2M, INS, APOE, PRCC, CEACAM5, TRIM21, NCAM1, TNFRSF8, IFNA2, TPO, HLA-B, TLR2, FN1, CCL2, CD38, TGFB1, PXDN, PXDNL, CCL4, TMEM37, TG,
ATP12A, ATP4A, RCVRN, KLK3, ACE2, ERVW-1, CSF2, APP, IFNA17, IFNA5, IFNA13, IFNA14, IFNA16, IFNA7, IFNA10, IFNA21, IFNA8, IFNA6, IFNA4, CCL3, CCL5, CD1C, EPB41L3, THSD7A, IL5,
SDC1, TLR4, CSF3, HP, CD163, CD1A, CD209, CD1E, FCGR3A, FCGR3B, ZIC4, HLA-A, DPP10, SSB, CD1B, MBP, GAD2, IFNB1, MME, ERV3-1, NEFL, HLA-DRB1, ERVFRD-1, CD5, CD1D,
MAPT, DPP6, PRL, CD79A, LTF, ICAM1, POMC, CENPV, SOX1, IL13, PRF1, OXT, ACR, ADA, PECAM1, CXCL9, FGF2, SLPI, ITGB1, GSN, CD80, GAPDH, IL15, HSPD1, PIK3C2A,
BCHE, CD86, ENPEP, FOXP3, CXCR4, C4A, EGF, CD207, YBX3, GZMB, IL18, FUT4, ATRAID, CNOT11, CD7, IL7, PTH, G6PD, TP53, CD69, ELN, CD28, GJB2, IGLON5, IGF1,
BCL6, BCL2, ENO2, JUN, H6PD, C4B, VWF, TLR3, CD44, PRNP, CD27, MMP9, SERPINA1, NPHS1, MYD88, CD83, ANXA5, PLAT, CCR7, NPPB, CR2, CCL20, MYOM2, CD274, TNFRSF10A,
MB, MUC1, CTLA4, AMH, CXCR5, RPSA, TLR7, NFKB1, ITGAX, FGF7, ACTB, STMN1, ITGAM, CD40, BDNF, NELL1, SNRNP70, VCAM1, AKT1, DSG1, TIA1, LOC102723407, CDKN2B, CCL11, GP5,
EPO, CASP3, TGM2, KRT7, TLR1, NPHS2, PDPN, TTPA, CAMP, CYP3A4, APOL1, PAX5, CD2, HLA-C, HLA-G, CXCR3, GFAP, TLR9, MRAP, ARRB1, CREM, B3GAT1, SELE, PLG, NGF,
REN, GYPC, GTPBP1, PSEN1, FCGRT, PTER, IL3RA, MTHFR, IL7R, TLR5, TFRC, SYP, RHOBTB2, CCR2, IL22, PPIG, SPN, IL9, ZNF740, ADAMTS13, PLCE1, HLA-DQB1, TNFSF13B, TTR, CASP1,
AVP, TARDBP, FGD1, TXNDC9, FGD3, PSEN2, NLRP3, LTA, CD40LG, TMPRSS2, MAPK1, IDO1, ACHE, TIMP1, GNRH1, TNFRSF25, MTOR, ENO1, PDCD1, HLA-DQA1, RO60, FGF3, IL2RA, NOD2, FCGR1A,
FGF4, CCR6, SNCA, CXCL11, SAMHD1, GPSM3, FGF16, HGF, CRYBA1, FGF10, FGF22, FGF8, FGF18, FGF9, TLR6, FGF20, FGF17, FGF6, EDNRB, ALCAM, KIT, FABP2, ICAM3, FGF5, MMP2,
SERPING1, MYC, SOX3, TTN, PTGS2, CXCL1, DNER, CNTN1, PIK3CA, TAC1, GALC, KRT19, STAT3, FASLG, PIK3CG, KLRK1, PIK3CD, TLR8, HLA-DQA2, PIK3CB, FGD4, GRM5, ARRB2, JAK2, FBN1,
CCND1, ELANE, STAT1, GJB6, CCRL2, IL3, FOXE3, EGFR, MMP1, CXCL12, BLOC1S6, DHFR, SEC11C, SHC1, THBD, MMP3, CDH1, CRYBB3, MIF, CRYBB2, LEP, IDO2, SELL, FES, OSTF1,
NELFCD, SAA1, UCHL1, AFF2, ALK, APOBEC3G, ALPP, DSG3, FBL, IRF3, ITGA4, SERPIND1, DCN, F8, SEC11A, TSPO, ACTA1, CRYBB1, CYP2B6, GPX3, CYP2D6, IL1R1, C9orf72, MAG, ARSA,
MTFMT, AGT, ESR1, BRAF, GJA8, AMBP, GPX5, GPX8, GPX2, KRT12, GPX7, FAS, WT1, EXT1, MBL2, FCGR2A, ALPG, TNFRSF1A, GPX6, CHIT1, SENP8, HSPA4, IL1RN, IFNAR1, ALPI,
KNG1, CASP8, MRC1, GRM1, APOA1, PF4, NFKBIA, KRT5, CD9, CTSB, CXCL2, S100B, IL16, MAOB, POU5F1, TGFB3, SLC4A1

Set: Syphilis
A primary bacterial infectious disease that is a sexually transmitted systemic disease, has_material_basis_in Treponema pallidum subsp pallidum, which is transmitted_by sexual contact, transmitted_by blood product transfusion, transmitted_by congenital method from mother to fetus or transmitted_by contact with infectious lesions. If left untreated, produces chancres, rashes, and systemic lesions in a clinical course with three stages continued over many years. (Human Disease Ontology, DOID_4166)
